# large ribosomal subunit rRNA binding

Organism: Aspergillus nidulans FGSC A4
Source: Gene Ontology annotations
Aspect: molecular function
Evidence codes: IBA biological aspect of ancestor; IEA electronic annotation

Binding to large ribosomal subunit RNA (LSU rRNA), a constituent of the large ribosomal subunit. In S. cerevisiae, this is the 25S rRNA.

Genes annotated directly (4):
- ANIA_01666 (putative GTPase NOG2): enables, IEA
- ANIA_01711 (ribosome-binding protein NMD3): enables, IEA
- ANIA_02734 (60S ribosomal protein uL10): enables, IBA; IEA
- ANIA_05443 (guanine nucleotide exchange factor SDO1): enables, IEA

Genes annotated directly: enables, IBA (6):
- erb1 (ribosome biogenesis protein ERB1)
- ANIA_00262 (60S ribosomal protein uL11)
- ANIA_06146 (mitochondrial 54S ribosomal protein YmL38/YmL34)
- ANIA_00116 (mitochondrial 54S ribosomal protein uL11m)
- nop7 (mRNA-binding ribosome synthesis protein NOP7)
- ANIA_04494 (60S ribosomal protein uL14)

Identifier: GO:0070180
Synonyms: 25S rRNA binding; LSU rRNA binding
Parent terms: is a rRNA binding
